Gene set: Leprosy
Species: Homo sapiens
Database: Enrichr library GeDiPNet 2023
Set type: genes associated with a disease
Resource: http://gedipnet.bicnirrh.res.in/

Genes (31):
- BATF3 (basic leucine zipper ATF-like transcription factor 3)
- COX4I1 (cytochrome c oxidase subunit 4I1)
- DELEC1 (deleted in esophageal cancer 1)
- LINC01091 (long independently transcribed non-coding RNA 1091)
- LTA (lymphotoxin alpha)
- IL33R (interleukin 33 receptor)
- TNFSF15 (TNF superfamily member 15)
- CDH18 (cadherin 18)
- TLR1 (toll like receptor 1)
- RMI2 (RecQ mediated genome instability 2)
- IL23R (interleukin 23 receptor)
- RIPK2 (receptor interacting serine/threonine kinase 2)
- SLC2A13 (solute carrier family 2 member 13)
- C1orf141 (chromosome 1 open reading frame 141)
- CCDC122 (coiled-coil domain containing 122)
- SLC11A1 (solute carrier family 11 member 1)
- WASF5P (WASP family member 5, pseudogene)
- HLA-DRB1 (major histocompatibility complex, class II, DR beta 1)
- TLR2 (toll like receptor 2)
- LINC02571 (long independently transcribed non-coding RNA 2571)
- LACC1 (laccase domain multifunctional purine nucleosidase 1)
- IL18R1 (interleukin 18 receptor 1)
- FILIP1 (filamin A interacting protein 1)
- HLA-B (major histocompatibility complex, class I, B)
- UBE2V1P15 (UBE2V1 pseudogene 15)
- RAB32 (RAB32, member RAS oncogene family)
- SNX20 (sorting nexin 20)
- SIGLEC5 (sialic acid binding Ig like lectin 5)
- CCDC88B (coiled-coil and HOOK domain protein 88B)
- LINC00690 (long independently transcribed non-coding RNA 690)
- BBS9 (Bardet-Biedl syndrome 9)
